Organism: Homo sapiens
Source: Enrichr library Rummagene signatures
Set type: gene sets mined from supplementary tables of open-access papers
Resource: https://rummagene.com/

Labelled up (150):
DHCR7 NR4A1 ZFAND1 MAPRE2 FAM53A SET LNPK CXCL1 METTL15P1 ADGRL2 HADHA CAPN1 APOLD1 RXYLT1 DNAJB1 TNFAIP3 ZNF880 KRT80 ANXA5 SETSIP NT5C3B ATP13A3 NDUFA9 PLSCR4 GOLM1
HNRNPU DAP3 AFDN HSP90AB1 HDHD2 ADAM9 SLC3A2 TPPP3 MXI1 DHX15 UBE2D3 DHX35 PPCDC KLF2 JUND DNAJA4 RCAN1 BCL2L11 HSPA9 SMOX BACE1 CXCL2 FLVCR2 FOSL1 EMP1
PARD3 NKIRAS1 TARS1 GORASP2 TSLIG3A ZHX3 HIVEP2 PPP2R5D ZFYVE1 H3-3A MAFF DNAJB4 SH3BP4 HSP90AB3P ACTL6A GPHRB ENAH KLF11 ERC1 JUN C1S CANX NUP88 CD46 METTL15
PROSER1 FGG P3H1 PPP1R15A ODC1 GLDC MAPKAP1 CYP20A1 ATF3 KIAA0586 CEP83 IL15RA SLC5A1 MAGED1 TF CLU CXCL3 TIPARP IL33R KDSR LDHA SGK1 PROM2 MVK H1-10
ATP6AP2 LYPLA1 CDH2 SMARCA4 TTI1 BRD8 GLYR1 NAP1L4 NINL SIN3B H1-2 ASRGL1 HAT1 GPHRA MID1 GADD45A RGCC SHC1 LYRM1 HSPA8 TMEM50B FOSB LIF NDRG2 FMR1
QTMAN DLD SLC41A1 FBXO5 ZCCHC17 EIF4G1 RIPOR1 SRA1 STK16 BMP2 MMP19 DDX3X BZW1 PRNP H3-5 NDUFS1 DDC RPL8 UBB SAE1 MTUS1 KLF4 SHPRH ITM2C SPATA6L

Gene list: PMC8298250-10142 2021 781 MOESM7 ESM.xlsx-postRep Vs postCOR up-Ensembl Gene
Study: PMC8298250
